Organism: Saccharomyces cerevisiae S288C
Source: Alliance of Genome Resources disease annotations
Evidence codes: IEA electronic annotation

Associated genes (1):
- PTP1 (tyrosine protein phosphatase PTP1): implicated via orthology, IEA based on PTPN22 (Hsa)

Disease: psoriatic arthritis
An arthritis that is characterized by joint inflammation that usually occurs in combination with psoriasis.
Identifier: DOID:9008
Synonyms: arthritic psoriasis; arthritis psoriatica; arthropathic psoriasis; Psoriasis Arthropathica; psoriatic arthropathy
Parent terms: is a autoimmune disease of skin and connective tissue; is a spondyloarthropathy; is a primary immunodeficiency disease; is a arthritis; is a psoriasis
